Disease: mucopolysaccharidosis type IIID
Species: Homo sapiens
Database: Alliance of Genome Resources disease annotations
Description: A mucopolysaccharidosis III that has material basis in homozygous or compound heterozygous mutation in GNS on chromosome 12q14.3.
Identifier: DOID:0111402
Synonyms: GNS deficiency; MPS 3 D; MPS3D; MPS III D; MPS IIID; MPS IIID - Sanfilippo syndrome D
Parent terms: is a autosomal recessive disease; is a mucopolysaccharidosis III
Evidence codes: IAGP association of genotype and phenotype

Associated genes (1):
- GNS (glucosamine (N-acetyl)-6-sulfatase): implicated, IAGP
